Organism: Canis lupus familiaris
Source: Gene Ontology annotations
Aspect: molecular function
Evidence codes: IBA biological aspect of ancestor; IEA electronic annotation; ISS sequence or structural similarity

Genes annotated directly (5):
- AGRP (agouti related neuropeptide): enables, IBA; IEA
- A0A8I3PKQ4: enables, IEA
- MRAP2: enables, IEA
- ASIP (agouti signaling protein): enables, ISS
- POMC (proopiomelanocortin): enables, IEA

GO term: type 1 melanocortin receptor binding
Binding to a type 1 melanocortin receptor.
Identifier: GO:0070996
Parent terms: is a melanocortin receptor binding
